Set: inner CP in posterosuperior (dorsal) parietal cortex
Species: Homo sapiens
Database: Harmonizome dataset Allen Brain Atlas Prenatal Human Brain Tissue Gene Expression Profiles
Set type: tissue
Association: gene-tissue associations by differential expression of gene across tissues
Measurement: gene expression by microarray

High expression (574):
PTPRK KLHL26 TEC SRP68 ADAMTSL5 CYTIP LEFTY1 PLPPR4 ACTN3 RTP2 RCOR1 CCDC149 LGALS8 RNF19A HPD PRPS2 KRTAP5-6 AICDA OR4C11 IARS1 ASTE1 MYO15A ANKH ACVR1C BACH2
ACTN2 SERPINI1 SSX2IP SNX16 TBC1D4 PTPN2 SCD5 KLHL32 LOC100131360 REV1 ATF7IP LGALS4 KRTAP5-3 ZNF333 ANKRD34A ERICH1 BTBD1 HLA-DOB COG5 UBE2QL1 CACTIN HEATR1 NAF1 CAMKK1 GRIP1
API5 KLHL14 SLC20A1 PARP16 PRMT3 RALYL GRAP2 PGLYRP4 LPL ZNF335 SLC45A1 RAB40AL ENOPH1 RUNX1T1 KLC4 RHPN2P1 KRTAP3-3 F8A1 ABHD6 PAX1 LINC00652 PNMA2 OR6K3 MAGIX PAGE1
LOC283588 ADCY3 MSL3B SEC31A AGO4 OR5D16 C9orf40 SLC22A14 ADCY1 ZXDB TMEM181 ZNF569 B3GNT2 TTF1 CEP68 RAPGEFL1 ZNF749 NXPE3 ATF4 TENT4B NNT ZNF774 MRPL3 ACVR1 SIGLEC1
NDEL1 CHN2 DIP2A ZNF70 NCOA6 CPVL LY6G5B DOK5 RAI2 SLC16A2 GTF2H4 CTSE TNP1 RPL23AP64 EPRS1 UGP2 VPS53 SETD1B CYSLTR2 ANLN POU5F1 GJC1 CCDC146 RAX OSBPL6
RPUSD4 CELA3A LINC00938 GTF3C1 SMR3A KRTAP10-5 RASL10A ARMH4 FHL2 INPP4A GTF2E2 SCAPER RSL1D1 NOBOX IL12RB2 CTCF USP46 TDO2 SYNGAP1 TNRC18 SYCN FUT6 CACNA1G TULP2 NOP2
GZMH CNBD2 CHST15 FBXL8 C3orf80 ARHGAP20 TRIB1 NBPF4 CHMP7 NEO1 ACTR10 TMC2 MYC DCAF6 SLC22A25 NAV3 LINC00334 TSKU ALDH3B1 ATP6V0E2-AS1 LIMCH1 LACTB FRK CILK1 PIK3CG
LRRC2 TAF8 SLC39A4 CAPN5 ARFGAP3 KRT38 IWS1 TSPYL1 CPTP GBF1 TMEM50A UPP2 DNM3 TMEM131 SRGAP2 MYLIP RUSC1 SMPDL3A CLCN7 LMO7 SEMA3A SEC61A2 NLRP9 SRRM4 HS6ST1
WASF1 ATRN CEACAM1 PCDH1 C16orf90 SAMTOR BNIP3L UBTF SCN4A UCHL5 TMEM8B RBM5 TADA2B PDCL2 SOWAHC VTA1 FRMPD4 RCVRN AP5Z1 CDK5RAP1 TAF5 FLG RRN3 UBE2Q2 RND1
HMG20A SLC38A1 INHBA OR2Y1 WDSUB1 RASSF2 GLRX2 JMJD1C ADO LDHAL6A OR4M1 PTPRO BZW1 ANO7 SLBP SIMC1 ELL2 ZFAND5 SYBU RNF103 VPS50 UTP18 TLE3 RBFOX3 CPEB4
RYR2 ANKRD24 SSBP2 GLE1 ASAH1 SLC26A4-AS1 PTPA D2HGDH STX12 SH3GL1 SLC25A53 SLTM ZNF532 PSMG3-AS1 G6PC3 RAD51AP2 SMIM12 TMEM108 SAFB2 JADE1 OR52B4 ACTR3B EHBP1 LOC284242 KRT33B
TOP1 DLG3 HRH2 HDAC6 INKA1 MGLL CDK19 TRAPPC10 BCL11A FHL3 BICRAL EPOR PIK3CD MTMR6 USP13 KLHL8 KLF10 LOC100130987 DSTN OVCA2 BAIAP2 PAOX SCO1 OSBPL10 NR0B2
CACNA2D1 LSM11 IL17F DYNAP CHERP ARHGAP8 CGB5 SBF2 KBTBD8 SKOR1 CLASRP TMEM62 MYT1L MRPL45 MED13L LNX1 DSTNP3 SLC35B3 FERMT2 RAB6A ATXN1 SOX5 RMC1 ATOH7 SLIT1
AIMP2 GGA2 SCYL2 EHMT1 KDM4B AP1AR HAUS2 CSPP1 SLN SATB1 PIKFYVE LUC7L IER5L TRIM39 NFYC-AS1 RS1 ARFGEF1 PPEF1 BCL6 LOC100132304 FNBP4 SOSTDC1 FBXO3 CGA CCT5
UBXN2B SETD6 HEATR5B GNPNAT1 MASP1 POLR1A AGFG1 ARHGEF3 METTL9 GRP DDX5 LYPD6B RPS6KA3 SUPT5H NAAA ZNF398 ZNF296 KPNA1 DDX46 ACTR3BP2 SH3GL3 CBLL1 OR8K5 RANGAP1 PROKR2
OR6N1 TMEM169 OTULINL ZNF365 GATB FASTKD1 PPIAL4A GPR179 AHCTF1 ZNF697 OR2T2 ADAMTS7P3 NIM1K HSDL2-AS1 MSL3 FATE1 ST6GAL1 WDR72 ADAT2 EID2 DEFB118 ATN1 TRPV4 ZNF284 EFTUD2
SKIC2 LINC00442 STAU1 PRKAR2B PTP4A1 LOC100128816 AP1G1 SLC25A2 JMJD1C-AS1 CLIP2 PGK2 DMAC1 THNSL1 BRD4 WNT5B DCAF4L2 FABP7 JMJD7 RIPPLY2 FDCSP OR4F21 SPTBN4 POLR3F TRIM50 ZNF497
NSMCE3 PGLYRP2 THUMPD1 C8orf34 RANBP3 ISG20L2 ASB8 KLF9 MSGN1 SNAPC3 GPR22 TRAPPC8 PAK5 LOC100132005 PAH SQLE JPH1 ZBTB2 HEATR4 NIN PAPPA2 TERF2 ETV5 SNX25 GSTA4
UBE2G1 ACBD3 KRT34 NECAB1 LOC387820 RASGEF1C ITGA10 STARD7 KRT33A LINC00265 PHF14 GLOD4 KBTBD11 PDGFC NEXMIF ME2 CHST11 NAGPA PDE12 UBR3 CCKBR EXOC1 KIF16B BCL2 TXK
BCAR1 RNF113A PSMD13 KCNE2 TBP ST6GALNAC4 INPP5E PPFIA2 HECTD1 ERO1B JMJD7-PLA2G4B TSFM KLHL18 USP6NL PSMB5 NARS1 SORCS1 CCDC137 FAM241A SYT5 DEPDC5 DOCK9 DNAJC6 BBC3 SPAM1
ZNF134 NUDCD3 TCERG1 ST8SIA6 KCNK2 CES1 BLK CAMK2G EIF2A NEBL GNAI1 FBXL18 ZNF45 CHGA TRAF5 CC2D1B TBK1 MPP3 PRKCSH ZNF780A YLPM1 MFN2 NCKAP1 OR4X1 NPS
TDG MGRN1 ABCB9 KRTAP4-8 SMR3B OR4F3 MAGEA2 LRRC24 AKAP7 GPR85 FAM3C ANKRD39 PAFAH1B3 MATR3 MYL4 ZC3H8 EIF4A1P6 PWP2 PTGES3 TSG101 PITPNB ADD2 GPSM1 GRIK3 MAGEA1
FRMD4B MRPL44 CCDC157 EIF4A1 UVRAG CSGALNACT1 NUDT10 RETREG3 NEUROD6 HS3ST2 HABP4 NPTX1 BCL9L BEND6 CCAR2 EBF2 HECW2 ZFP3 MRPS27 TLE4 ZNF146 DGKE LOC729317 TUBB4A

Low expression (291):
RCCD1 TPGS2 DISC1 ABHD4 ZDHHC21 NUPR1 TAS2R50 OXNAD1 SLC16A6P1 SLC16A6 SYT17 CLCN5 PLP1 PLEKHG1 CDH1 BORCS5 CEBPD TMEM164 LOC283683 HMMR SORD HTRA3 URB1-DT TP53TG1 VGLL3
KCNJ10 HSPA6 TP53I13 CYB5R2 LRRC39 S100PBP ADAMTS5 SKA3 LIN7A PHGDH PPP1R3C PLEKHG3 TMEM220 TBC1D2B NOL3 IL6ST MIPOL1 EEF1E1 RNF135 AMPD3 MKRN3 PEX19 FIGLA ADARB2 SPATA6L
CHODL KRT18P65 ZFAND4 LRRN1 COX14 TMPRSS5 NPTX2 TP73 TJP2 KDSR SEC61A1 PCSK1 SOX2-OT NEDD4 KIF12 SNX24 LOC100272217 KCNS3 TLR1 ZC2HC1C F2RL2 PRKG1 PIK3R3 RABGAP1L TINCR
DCTD ZNF484 TMEM51 MIR7-3HG PLSCR4 P2RX4 SLC38A3 MEIOB APOL2 CD74 DDAH1 CALB2 PRKAA1 NPL ADORA2B ZBTB20 ETFB MIR99AHG RAD54B ZCCHC24 PYGL FLJ16124 ADAM8 TBX5 CDCA5
RABL3 UNC93B1 ACY1 CDC14B PLBD1 ENTREP1 LY96 VAV3 GLI3 HSDL2 ATG10 TBL1X LOC100287852 RANGRF FKRP SEPTIN2 LRRC32 PSRC1 LIPT2 TMEM170A GRIP2 PLEKHH3 ENPP2 PANX2 BSPRY
ST8SIA4 ADAP2 ELF4 SYCE3 DUSP16 SPTLC3 BHMT2 LMAN1 APOC2 TMEM42 HRH1 SLC6A1 WNT5A LINC00937 AGO3 SLC22A11 FAM162B DNAJC24 RASSF4 MED12L FLT3LG BAMBI TRPS1 ONECUT2 PTTG1IP
NES SNTB1 AKT1S1 B3GNT9 TOX2 RASSF10 PLA2G1B SMCO4 PALS1 FOSB LRIG3 ELFN1 TAPT1-AS1 RGS3 CLGN CARD8 ZFP36L1 GNA12 SYCE1L ADAMTS4 WWOX DRAM1 COQ5 TNFSF10 ARHGAP10
CYP2J2 WHAMMP3 GOLPH3L KATNAL2 PNP DBI EPN3 PSKH1 TIMCC SERPINB7 OSGIN2 GARIN5A CDCA3 KCNA5 CITED4 SLC16A13 SPTLC2 IMMP1L SPRING1 PRPS1 LARP4 FYCO1 CTDSP1 G0S2 PDPR
NKAPP1 PLD1 PPP1R1C TTC23 LITAF UPP1 CEP120 IFI44L PLEKHA4 GPR34 GEMIN5 CCN4 NLRC4 SQOR SOX2 ZBTB8B SPCS2 ITPR2 CAMKMT KANSL1-AS1 ZNHIT1 FGF14-AS2 RBMS2 WDR35 DEPDC4
FGGY DDIT4 DBT CENPU CIROZ MPDZ DAD1 VSIG10 IGFBP5 SHD BTBD7 ENOSF1 RFTN2 C21orf91 KIF11 EPCIP EAF2 PBXIP1 TRIB2 DEXI CMPK2 NAGA MBP OR2T6 MTBP
FAH BCHE SH3RF1 ANKS6 ADGRG1 PLAAT4 PALLD KRT18P55 SIX4 BTN3A2 THBS4 UGGT2 GLIS3 LURAP1L C20orf96 PPP1R3D ODR4 OR7E5P SMIM19 TRAF3IP3 FGFR3 NLRP11 PSMB10 LPAR1 RAB13
SEM1 SEMA5B NFKB2 PTAR1 IL33 LAMP5 MFGE8 CDO1 CAMK2D MAF COLEC11 TYSND1 LOC439933 GGACT SULT1E1 SIDT1
